NCI-H378
Homo sapiens, Harmonizome dataset GDSC Cell Line Gene Expression Profiles

disease: carcinoma; classic small cell lung cancer (lung primary) (Cell Line Ontology, CLO_0008086)

Set type: cell line
Association: gene-cell line associations by differential expression of gene across cell lines
Measurement: gene expression by microarray

High expression (336):
AVP, OXT, ERMAP, MTMR3, ANKRD6, PABPC4, BMP8B, TRIT1, YWHAH, UQCR10, FANCL, EPB41, OR5I1, DBR1, TUB, ARHGAP11A, GMEB1, LPGAT1, LARGE1, FRAS1, COPG2IT1, SEZ6L, SLC5A5, CBLN1, P2RY14,
KCNG2, RFPL3, LHX2, KCNMB2, PAPOLB, PHACTR4, PER3, SV2B, NKX2-1, REV1, MTHFR, FHL5, BRSK2, STX2, HNRNPH3, RBMY2FP, INPPL1, ARL6IP1, CBFA2T2, THAP9, NIPSNAP1, ITGB3BP, ZNF253, SPAG5, RAB3B,
HMGN2, SLC35E2A, MEX3D, PHIP, CCNT2, USP33, CAMTA1, PUM1, MYO3A, CCDC70, EXOSC10, EIF4ENIF1, TUG1, CEP97, PISD, PHF8, TRIM36, IFNA7, ADD2, KIF1B, CXXC4, CENPE, ART4, ZNF180, PATZ1,
TRNAU1AP, TAS2R10, CHRM4, TOPBP1, RMI1, CENPF, UMOD, UCP3, UNC13B, OXCT2, RMST, PON1, MAN1C1, TAGLN3, CACNA1A, KCNV2, CRABP1, SMC4, CDC25C, SCN3A, TTC3, ZMAT5, INTS7, TUBB3, PROM1,
NEB, SNAPC3, GPR6, SCGN, MYCL, MYT1L, CKAP2, LMO3, CENPA, DLX6, NASP, RNF38, CYP2A13, CD163, TBC1D22B, ACSBG2, SLC9A3, LRTOMT, CYTH2, TUBB, AGAP1, UBE2C, DGKB, CRYBB1, GABRA6,
DNA2, PROX1, ZNF81, PCDHA9, NAALADL1, TUT4, PCDHA6, SFPQ, POLE, KIAA0319, NELL1, STIL, NOCT, COPG2, CCIN, RIPPLY3, SMG7-AS1, CAMK1D, PBX3, ACYP1, CKMT2, GAD2, CEP85, USP1, ZCCHC14,
SLC17A6, NIPAL3, KCNJ14, TDRKH, APOC4, GALR1, GCK, NPTX2, MNS1, GHRH, H4C5, TUBA1B, AKAP5, GRIA1, KLHL24, DEPDC1, XRCC5, OFD1, RFC4, PRC1, NRXN1, SNRPN, ZNF43, PDE1A, SMPD3,
CNTNAP2, NOL4, RALGPS1, SCAMP1, GNB1, MSH2, DNALI1, CDCA8, PPFIA2, ADGRB3, BRD8, KIF18A, SPC25, SMYD3, CCNB1, TFCP2L1, SYNGR4, DEPDC5, RGS17, EPB41L4A, PGK2, TFDP3, FUT5, FOXG1, TAS2R8,
NPTX1, SS18L1, SCIN, IFNA4, PDE4DIP, OR7A17, MYT1, TSC1, DNAH3, GPR171, ASF1A, AMELX, MPO, MED14, TOX3, CDKN1B, FETUB, ISL1, PPM1E, RTN3, RBP3, ZDHHC13, MBIP, FRMPD1, GRIK2,
SNX15, NSG1, CHN2, RFPL2, H3C2, CCDC14, TMEM50A, NCAM1, MSH6, YTHDF2, GNG4, KAT5, FOXJ3, ECT2, DDC, ADRA1A, ST18, KIF1A, CEP104, ZNF10, COL9A1, RBPJ, PCDH8, TLX1, PTPRO,
CAMK2B, JAKMIP2, RLN1, ROM1, CCNI, MATN4, OIP5, TP73, SYNE2, KIR2DS1, HERC2, ING4, NPHP4, ZC3H13, DRD2, THOC5, ATF7, ADAM7, PAFAH2, HNRNPF, TPD52, C2CD5, PDK1, KCNA1, DPYS,
FXYD6, MOS, GFRA4, CENPO, H2BC3, RBBP4, SLC38A3, PMF1, ING1, KIF5C, PSIP1, GOLGA1, ASCL1, KDM6A, DSCAM, NUP62, NAG18, ASPM, PCSK1, GAD1, BAZ2B, NOVA1, PIK3R3, GNLY, TTLL7,
BUB1B, KIF14, ADPRH, KLRA1P, TREX2, DNAI2, BMAL1, STMN1, PAK5, MYO15A, B3GALT1, BARX1, GTF3C4, PGAM2, SIX3, GNAZ, PFKFB2, HNRNPM, ITGA2B, YBX1, MICAL1, LOC440792, SFI1, SCN10A, P2RY4,
TIA1, CCNE2, CCKBR, TUBA1C, ATP10B, SYN3, NUP188, SETBP1, GSTA3, NFYB, HMGN3

Low expression (176):
MGAT1 DECR2 COX10 AMT ATP1A1 SNU13 IDUA MRPL35 MRPS16 CNN2 SREBF1 TMED9 GPD1L HIVEP2 PPAN XYLT2 CAPZA1 LAMP2 STIMATE RNF121 FHIP2B TMEM147 SFT2D2 PSMA5 DYRK4
LAMTOR5 CANX C1QBP ECD SMAD3 XPC TBC1D22A SARS1 ZNF174 GORASP1 PPARD ZYX MTMR6 APOOL ABCD3 DUSP3 PPRC1 FAH FOSL2 NFKBIE MAPK9 GPSM3 UQCRC1 MVP RWDD3
DNPEP CLIC1 SLCO4A1 TMEM184C TRMT2A ATP6V0E1 STXBP3 CIB1 SLC9A8 GSTK1 COX15 NEDD9 TSC22D3 TMEM127 ADCY6 TM9SF3 SATL1 HAS1 AGAP2 TTLL12 HIGD2A RNF31 ZNF593 MRPS14 IL17RC
GHITM TWF2 MICALL1 TPK1 TACO1 ACADVL CALCOCO2 SCO2 EML3 GLB1 CYP3A5 DRAM1 BCAP31 REST PIEZO1 IL17RA TMED3 PPT2 FHOD1 JADE2 ZNF446 CHAC1 MADCAM1 SEC24C MED15
COQ10B CLUH WDR3 CAMK2G ISOC2 GMPPA SNX17 SLC12A9 TST RARS1 UEVLD SMOX SEC13 ATF4 SERPINB6 MRPL16 ARFIP1 GARS1 MCAT CELSR1 AZI2 NAGPA ZNF408 HPS6 CTDNEP1
MSH5 FLII ZDHHC3 ARPC4 PCYT2 TAGLN2 PRKAR2A MPP1 GLRX2 DCAF4 RPUSD2 ICAM4 GLUD1 SPATA20 CHMP2B TOR1AIP1 ARL8B FDXR FABP7 FTSJ3 CLTB LAMB2 MAPKAPK3 PLSCR3 QARS
RTCA ACF PDK2 SLC7A5 PRRG1 THOC7 EIF3K ARMC7 ABCB8 ACADS TRAF3 COPG1 UFM1 CLDN15 NPM3 STX8 ACADSB NEU1 NANS ZC3H12A OXSM BLVRB CYP3A4 MOGS TAB1
RAP1A
